Amfetamine
Homo sapiens, Enrichr library IDG Drug Targets 2022

Set type: protein targets of a drug or compound
Resource: https://drugcentral.org/

Genes (21):
HTR1A, ADRA2A, MAOA, HTR2C, HTR5A, SLC6A2, HTR6, HTR2B, HTR7, HTR1B, HTR3B, HTR1D, SLC6A3, ADRA1A, HTR2A, SLC6A4, TAAR1, CARTPT, HTR3A, HTR4, HTR1F
